negative regulation of astrocyte differentiation
Macaca mulatta, Gene Ontology annotations

Any process that stops, prevents, or reduces the frequency, rate or extent of astrocyte differentiation.

Identifier: GO:0048712
Synonyms: down regulation of astrocyte differentiation; down-regulation of astrocyte differentiation; downregulation of astrocyte differentiation
Parent terms: is a negative regulation of glial cell differentiation; is a regulation of astrocyte differentiation
Regulates: negatively regulates astrocyte differentiation
Child terms with annotated genes: negative regulation of astrocyte activation (3)
Aspect: biological process
Evidence codes: IEA electronic annotation

Genes annotated directly (3):
- NOG (noggin): involved in, IEA
- HES5 (hes family bHLH transcription factor 5): involved in, IEA
- F2 (coagulation factor II, thrombin): involved in, IEA

Further genes annotated to more specific terms (3):
LDLR, TREM2, NR1D1
